Organism: Homo sapiens
Source: DSigDB
Evidence: ChEMBL activity

Targets (4):
- CYP2C19 (cytochrome P450 family 2 subfamily C member 19): Potency 10000.0 nM; AC50 10000.0 nM
- CYP2C9 (cytochrome P450 family 2 subfamily C member 9): AC50 7943.28 nM; Potency 2511.9 nM; Potency 7943.3 nM
- CYP2D6 (cytochrome P450 family 2 subfamily D member 6 (gene/pseudogene)): AC50 10000.0 nM; Potency 10000.0 nM
- CYP3A4 (cytochrome P450 family 3 subfamily A member 4): AC50 3981.07 nM; Potency 3981.1 nM; AC50 10000.0 nM; Potency 10000.0 nM

Compound: glyburide
